# MYBL1

Organism: Homo sapiens
Source: Harmonizome dataset JASPAR Predicted Human Transcription Factor Targets 2025
Set type: transcription factor
Association: target gene-transcription factor associations predicted using known transcription factor binding site motifs
Measurement: association by computational motif search

v-myb avian myeloblastosis viral oncogene homolog-like 1.  (NCBI Entrez Gene Database, 4603)

Genes (594):
H4C15, H3C7, TMEM225B, P2RY8, H2BC4, PPP1R2C, SH3BGRL, PCDHB16, ITGB6, FAM204A, NHP2, ZC3H12B, ETNK1, ZNF618, ARL4A, CDCA7, AGPAT5, CD99, ASDURF, ANKLE2, SLC22A5, TRIP10, PIKFYVE, IDH1, OXSM,
BET1, PTPRU, TOGARAM2, BRIP1, CCR5AS, QPCTL, SPEGNB, TVP23C-CDRT4, SNORC, CHGA, H3C13, SULT1C4, BTRC, TBC1D17, CPNE9, UNC50, COA5, MFSD11, OPN1MW3, DDX3Y, SLC25A6, YPEL1, MTRF1, OTUD7B, KYAT1,
TMEM87A, CCDC170, PPM1E, LCA5L, RAC2, CBLL1, ZC3H15, COPS7B, EEF2, TMEM74, CPT2, RAB27A, PIGB, DDX5, LTV1, ZKSCAN7, FMO1, MAN1A2, EMC7, PGBD4, PAIP1, NAP1L1, GMPR, SUPV3L1, GTPBP8,
TYW1B, CD320, PRMT3, CIPC, ROPN1B, MPV17L2, OR4F16, OR4F21, OR4F29, MMP26, ZC4H2, CMC1, NAGK, SCAND3, SLC30A9, RSPH3, PLEKHA6, ACVR1B, COX4I1, COL4A2, PNKD, PDCD6IP, KLHL10, CDC27, SMPX,
SOCS2, RPL14, IL17F, GFI1B, STS, TRIM51G, ATRIP, EYS, FBXO27, LIN7C, PSMB5, IGFBP1, RASSF7, ZNF606-AS1, SMYD2, KLRF1, PKDCC, TMEM100, PLCE1, POU6F2, MZT2B, KANSL1, EMC8, NLE1, THBS2,
VPS39, RBP1, SH3GLB1, CSK, ATP6V1F, FMO4, CNTLN, SNRPB, MS4A3, TAFA2, PLXDC2, PSMD9, PNLDC1, CCM2, MUC13, THNSL1, TLN1, HJV, SOAT2, CERCAM, CPSF6, SOX6, LIPF, OR2K2, KIF2A,
ZNF365, ELMOD2, DPPA3, HSPA5, KRT4, PPP3CB, BPNT1, HCFC1, TMEM187, TUT1, LEFTY1, TTC23L, HTATIP2, NT5E, UBL4A, KRIT1, ANKIB1, NDUFC1, ZNF785, GPR108, E2F3, DDX3X, DZIP3, CIP2A, LAYN,
RPS6, PCDHAC1, TBC1D22B, LAS1L, TCEAL5, CDKN2B, LDAH, FLRT2, AMFR, H4C7, ZDHHC19, SLC51A, ARMC6, PLCZ1, CAPZA3, SELENOT, REPS1, NBAS, SSTR2, EOGT, TENT5D, IL26, NKIRAS2, ZNF883, CRIM1,
GOLT1A, GLYATL2, SLCO1B1, RPAP3, HSPA9, LRRC61, OPA3, ZNF507, PRR23D2, GTF2A2, SPATA31G1, SAYSD1, H1-6, XPO5, CWC27, EIF4EBP2, PRKAA1, ARSH, EFCAB3, METTL17, NR2C2, TUBGCP3, NAT8, TCL1A, NBPF4,
GK2, NUDT13, PRNP, VKORC1, PAX5, HPRT1, EMSY, EPB41L4A, CES5A, H2AC19, POFUT4, PPFIA3, ZSCAN22, PRR20E, PRDX5, OLIG2, KAT14, FBXO34, F13B, NAP1L2, IL36RN, PTAR1, GPHRA, PPP1R35, MCOLN2,
POLG2, EWSR1, RHBDD3, GINS3, PRSS54, U2AF1L4, PSENEN, SNAPC4, LSM14A, SELENOF, KCND2, HS2ST1, ZC3H7A, CRBN, PDE4D, ICOS, KCTD20, RBBP8, DCAF11, NIT1, PFDN2, RC3H1, PLEKHG3, METTL1, RRP1B,
BLTP3B, ASPA, CCT7, PIGL, FGFBP2, FRG2C, NDST4, PPA2, FRS2, UBL5, FBXL12, RALB, H2AC4, HRCT1, CPQ, CSPG5, RALGPS2, ROPN1L, HDGFL2, GOPC, METTL16, A4GNT, LRRC23, AHCY, POLR2I,
TEX13D, CENPS-CORT, PHF5A, ATP1A4, GUSB, ELP3, SC5D, ZNF197, SLC30A4, GTSF1, EPHX4, GRK3, TWNK, RAD23A, FUNDC2, LRRC8A, PSPC1, PSEN1, TUT4, HNRNPC, CPB2, SLC11A2, CCNG1, PRAC2, NT5C3B,
PIGBOS1, UBXN7, MED12, CKS2, RAD54L2, CACHD1, FBXL22, GGT1, GEMIN2, GPR3, FKTN, FKBP7, OR6T1, CIITA, PKN2, ANKRD27, CTSH, RBM15, RRAGB, DLX5, TUBB6, PCSK1N, SCIN, GAPT, FEN1,
TMEM258, GNA15, SWT1, TRMT1L, RPIA, EIF2AK3, DNTTIP2, SPRYD4, NTHL1, ULBP3, PHF7, OR6K6, CARNMT1, ZNF492, MRPS27, CFAP53, SH3RF2, GRXCR2, HHLA2, STXBP5, NDEL1, GOLGA8K, RNGTT, ASTE1, COPS5,
TATDN3, TMA7B, H2AC11, MAPKAPK5, P4HA1, CPT1B, DAAM1, GLMN, RPAP2, ZNF649, RGS6, PPP4R3B, CAND1, ZNF419, TRPM3, PCGF3, SLC35F5, PPP1R1A, CATSPER3, CA6, PXDC1, MLANA, MSH5, VIM, DCAF17,
COQ9, CIAPIN1, PPP2R3A, PPIP5K1, STK16, GLB1L, PLEKHA2, CNTNAP5, NDUFS4, AKAP12, PGLYRP4, LDLR, CD68, KBTBD12, PNMA8A, BEST1, GHRH, CHUK, TAS2R9, ZNF814, IGFN1, TIMM10, PTGES3L-AARSD1, RUNDC1, PTGES3L,
FMN2, RNASEH2B, TEX101, CFAP74, SNRK, KCNH5, MARCHF10, CCDC181, H2AC1, SEC16B, CLIC5, RGSL1, DCTN2, ARMC1, ZNF433, SNAP91, SELENOP, TUBE1, SYT12, CSNK1G3, WLS, CMC4, KLHL18, GABRA1, PLEKHG1,
KARS1, PGM2, LGALS14, ITGA1, PELO, AMBN, USP17L8, ATXN7, PIGC, GPC5, HMMR, NUDCD2, CCDC137, OXLD1, ODF2L, WDR72, ANO2, IGF2BP1, SNX27, SRRT, USP37, CNOT9, MBD4, SELENOH, RNPEPL1,
GSPT2, TRMT11, FSBP, AP2A1, GRK4, MSH4, CIAO2A, SNX1, VDAC3, B4GALT2, IL5, RUNX2, ETV3, ICAM1, FNDC3B, EFCC1, TMEM168, MTX2, MANBA, ARL17B, MTLN, NRP2, TJP2, CDKN2A, HMGN5,
EML1, TXK, HSFY2, CIMAP3, LRRK1, HOXA7, UTP6, FBXO48, APLF, PODXL, ZBTB37, MCRS1, PRPF40B, SOX30, SULT1E1, RAB33B, COMMD3-BMI1, LAGE3, NADSYN1, HMGB1, FGG, GABRR3, RCHY1, SHOC2, BPNT2,
FAM47E-STBD1, PDK2, PTGES3, NKX1-2, WDR38, STAB2, MMP10, OR5K2, GXYLT1, RNASE7, AASDHPPT, ZNF18, TNRC6B, OR2G3, CACYBP, LIMS1, PNPO, TMF1, FBXO43, CHIC1, ERC1, MAPK11, MED8, SZT2, MRGPRX2,
TESK2, FTH1, CLDN10, SRY, KRTAP19-7, KCNK4, BMPR1B, ZFP90, NIPSNAP3B, TRIM33, KIF18B, SEC24A, SLC1A1, TCTA, ANKZF1, ATG9A, HMBOX1, INTS9, TMED10, NAIP, MED28, MEIOC, NUBPL, PSMB3, PCGF2,
NUFIP1, GPALPP1, KDM4F, GFRA1, ARFGAP2, PDSS2, SEMA5B, MYZAP, NXPE1, TMEM268, ZNF778, RMDN2, FHIP1B, EEF1AKMT3, NID2, HNRNPA0, CD83, SLFN13, DUT

Link: https://ncbi.nlm.nih.gov/gene/4603
